Organism: Homo sapiens
Source: Harmonizome dataset GAD Gene-Disease Associations
Set type: disease
Association: gene-disease associations curated from genetic association studies
Measurement: genetic association by data aggregation from genome-wide association and other genetic association studies

Genes (21):
ABCA1, FADS1, FGB, AGT, ADAMTS3, MTHFR, NTAN1, ITGB3, IL6, PON1, APOB, APOA5, LPL, APOE, PLTP, MLXIPL, APOC3, CETP, ACE, SELE, APOH

Set: lipid metabolism
disease cluster belonging to disease group metabolic (Genetic Association Database)
